Organism: Homo sapiens
Source: Alliance of Genome Resources disease annotations
Evidence codes: IEA electronic annotation

Associated genes (1):
- TMEM67 (transmembrane protein 67): implicated via orthology, IEA based on tmem67 (Dre)

Further genes annotated to more specific terms (3):
NOTCH3, ZBTB16, VANGL1

Disease: meningocele
A spina bifida that is characterized by herniation of the meninges between the vertebrae.
Identifier: DOID:1088
Synonyms: Acquired Meningocele; acquired meningoceles; herniation of meninges; Meningeal Herniation; meningeal herniations; Meninges Herniation
Parent terms: is a spina bifida; is a enterocele
Child terms with annotated genes: caudal regression syndrome (2); lateral meningocele syndrome (1)
